Organism: Homo sapiens
Source: CellMarker 2.0
Tissue: Stomach
Condition: Gastric Cancer

Marker genes (3):
- ITGAE (integrin subunit alpha E): experiment (PMID 32060101)
- ITGA1 (integrin subunit alpha 1): experiment (PMID 32060101)
- CD69 (CD69 molecule): experiment (PMID 32060101)

Cell type: Tissue resident effector memory T cell, Stomach, Gastric Cancer
Papers: Single-Cell Genomic Characterization Reveals the Cellular Reprogramming of the Gastric Tumor Microenvironment. Clinical cancer research : an official journal of the American Association for 2020 (PMID 32060101)
